Transcription factor: ZFP90 (ZFP90 zinc finger protein)
Species: Homo sapiens
Database: ChEA3 tissue library, adipose
Content: genes co-expressed with the factor in samples of this tissue

Co-expressed genes (300):
PPP1R2, FAM91A1, MRPS31P4, SCAMP1, YTHDF3, KIZ, TPTE2P5, RP11-23J9.7, ZNF550, BMS1P4, LRRC7, RPSAP41, AC092835.2, RPL23AP64, AC004381.8, PTCHD3P1, PFN1P4, PFN1P6, SRP54-AS1, CTD-2547E10.6, INHCAP, RP11-848P1.9, CEP164P1, RP11-382B18.5, CDH9,
RP11-145E5.5, MIPEPP3, ENPP7P4, UBXN8, AC009120.3, CD99P1, GLUD1P2, RP4-614O4.11, CTD-2313N18.7, PRSS51, RP11-508N22.9, AC005779.2, RP11-403I13.4, DUXAP8, LINC00674, ANKRD18CP, RP11-848G14.2, CSPG4P5, XX-FW81066F1.2, AC016582.2, RFPL1, SMURF2P1, SPINK7, GPR79P, GRM5,
HSFY2, RP11-84A14.6, CCDC192, CCDC196, RP11-77K12.5, ANTXRLP1, DEFB109B, UGT2B17, MS4A15, SPTLC1P1, RP11-303G3.6, RP11-885B4.2, ACSM4, CTD-2285G11.1, DPPA2P4, RP3-465N24.5, SIGLEC22P, C3orf85, RP11-123K3.4, RP11-15B24.3, RP11-403I13.9, ZNF57, AGAP13P, LGALS9DP, CEACAM20,
BP-2171C21.2, ZNF705A, MRPL35P3, PFN1P3, ENPP7P1, CYP4A26P, RP11-343C2.7, PPP1R2P1, ALPI, RP11-343C2.9, HCG22, IFITM4P, RP11-55J15.2, CTD-2666L21.1, ZNF705EP, CTC-295J13.3, RP11-50E11.2, RP11-23J9.6, RP11-119J18.1, GLUD1P6, RP11-613H2.1, OR52H2P, RP11-404P21.9, HNRNPA1P7, CLVS2,
SLC39A12, CPLX3, FAM25A, RP1-37E16.12, RP11-815J4.6, RP11-433C9.3, RP11-6B6.3, BRINP3, RP11-586K12.13, TRGV1, UBE2L2, CDX1, PARP4P3, STRIP1, PGBD4P3, SI, CYP4A27P, AP005242.1, ZCCHC12, RP11-330M2.4, ACMSD, ANKRD62P1, AF001550.9, RNY4P13, RPS21P4,
VPS11, RPS10P14, GPR61, CALML3, CLCA4, RAB40AL, CTD-2207L17.1, CFAP47, RNASE7, RP11-672F9.1, SERTM2, CCL27, CHRM1, RP11-392E22.5, RP5-937E21.8, RP11-697N18.3, RP11-369J21.13, LCT, RP11-119D9.4, NBPF5P, RP11-553K23.2, PDE4DIPP4, RP11-741G21.1, AC144568.4, KCNK4,
ARSLP1, DDN, DEFB109A, ANOS2P, RP11-213G2.1, AC007272.3, KRTAP5-2, FAM3D, RP11-453E17.3, SPDYE18, AC000095.12, RP11-402G3.5, CASP8AP2, CTXN2, ZNF267, RP11-402G3.3, H3P4, RPL23AP53, OR8T1P, MGAM2, FAM91A3P, RPL7P42, AF011889.5, RP11-43F13.1, RP13-210D15.9,
RP11-307N16.6, DASS-23B5.1, UBE2Q2P6, KCNJ4, RP13-210D15.4, RP11-157L3.6, ZP3RP, LY6D, FSTL5, RP11-113C12.4, OR6F1, RP11-74C1.2, ENPP7P3, APOA4, HMGN2P27, PTP4A1P6, RP11-111F5.5, MICE, OR2A4, UPK1A, BMS1P22, RP11-1223D19.2, GJA9, RP3-391O22.3, RP11-193F5.4,
BMS1P17, CCDC150P1, WASHC2FP, CH17-270A2.2, SERPINA15P, OR2A1, EEF1DP2, COX7BP2, RP11-474N8.9, MRPL42P4, BMS1P7, RP11-248C1.3, AC007389.1, RP11-182J1.14, RP11-295P9.13, CA7, ERLEC1P1, TRIM31, RP11-407P15.1, RP11-795F19.5, DEFB109D, RP11-506K19.1, ALX3, WASHC2EP, RP11-686G8.1,
TRIM26BP, NUS1P2, AC007875.2, CCDC175, LA16C-60H5.7, RSU1P2, RP11-454P7.3, SMIM2, RP11-403F21.4, RPL13P6, KRT18P12, TDH, PCBP2, ANKFN1, TMEM238L, GLYCAM1, CTNNA2, RP11-1223D19.1, FAM25BP, RPL23AP11, CR848007.2, RP11-403P17.5, RPL23AP34, MBL3P, ST3GAL1P1,
RP11-605P22.1, RP4-533D7.3, HMGN2P38, PTMAP4, ALPP, RPL23AP51, RP11-64D22.5, KRT18P60, CATSPERZ, AC025263.3, SLC25A24P1, ATE1OSP, RP11-425L10.1, GLUD1P3, RP11-262H14.11, NR2E3, AC129778.2, RFPL2, ACSM5P1, AC130709.1, RP11-100G15.12, RP11-401E9.3, SUGT1P3, NDP, FAM238A,
OR2C3, GIMD1, CKS1BP7, FAM187B2P, RP11-496I2.5, UGT2B7, TRGV3, OR3A3, AKR1C8, RP11-157F24.1, OBI1, RPL23AP1, LYPD8, AC023908.1, DEFB131A, RP11-206L10.8, GCSHP3, SNX18P26, AP002884.2, KRT18P7, PPP1R2P2, EVX1, LILRA4, PLGLB2, RP11-506B6.7
